GO term: L-2-aminoadipate:2-oxoglutarate transaminase activity
Species: Rattus norvegicus
Database: Gene Ontology annotations
Description: Catalysis of the reaction: L-2-aminoadipate + 2-oxoglutarate = 2-oxoadipate + L-glutamate.
Identifier: GO:0047536
Synonyms: 2-aminoadipate aminotransferase activity; 2-aminoadipate transaminase activity
Parent terms: is a transaminase activity
Aspect: molecular function
Evidence codes: IDA direct assay; IEA electronic annotation; ISO sequence orthology; ISS sequence or structural similarity

Genes annotated directly (1):
- Aadat (aminoadipate aminotransferase): enables, IDA PMID:1111529; IDA PMID:7493966; IEA; ISS; 1 more
